autosomal recessive distal hereditary motor neuronopathy 9
Homo sapiens, Alliance of Genome Resources disease annotations

An autosomal recessive distal hereditary motor neuronopathy characterized by juvenile onset of distal muscle weakness and atrophy, resulting in gait difficulties and that has material basis in homozygous or compound heterozygous mutation in the COQ7 gene on chromosome 16p12.

Identifier: DOID:0081428
Synonyms: distal hereditary motor neuropathy, autosomal recessive 9; HMNR9
Parent terms: is a autosomal recessive distal hereditary motor neuronopathy
Evidence codes: IAGP association of genotype and phenotype

Associated genes (1):
- COQ7 (coenzyme Q7, hydroxylase): implicated, IAGP
